Organism: Homo sapiens
Source: Harmonizome dataset WikiPathways Pathways 2024
Set type: pathway
Association: protein-pathway associations from curated pathways
Measurement: association by literature curation

Genes (19):
AGER, CD14, CXCL8, IFNA1, IFNB1, IL1A, IL1B, IL6, IRAK1, IRAK4, LTF, MAPK1, MYD88, NFKB1, TLR2, TLR4, TNF, TRAF6, TREM1

Gene set: LTF danger signal response pathway
Link: https://www.wikipathways.org/pathways/WP4478.html
